Organism: Homo sapiens
Source: miEAA, GO Annotations indirect mature

microRNAs (24):
- hsa-miR-4712-3p
- hsa-miR-548ah-5p
- hsa-miR-6844
- hsa-miR-548t-5p
- hsa-miR-5692a
- hsa-miR-3662
- hsa-miR-148b-3p
- hsa-miR-370-3p
- hsa-miR-548az-5p
- hsa-miR-539-5p
- hsa-miR-3074-5p
- hsa-miR-890
- hsa-miR-513b-3p
- hsa-miR-31-3p
- hsa-miR-1244
- hsa-miR-6893-3p
- hsa-miR-3609
- hsa-miR-6830-3p
- hsa-miR-128-3p
- hsa-miR-511-5p
- hsa-miR-3978
- hsa-miR-4522
- hsa-miR-548n
- hsa-miR-7152-5p

microRNA set: deoxyadenosine kinase activity (GO:0004136)
